Gene set: PMC4985183 F5
Species: Homo sapiens
Database: Enrichr library PFOCR Pathways 2023
Study: PMC4985183
Set type: genes read from a pathway figure of a published paper
Resource: https://pfocr.wikipathways.org/

Genes (42):
APC ARID4A ATM CDK1 CDK2 CHEK2 CREBBP CTNNB1 DAXX DMD DNMT1 DNMT3A EGFR EZH2 MAP3K5 MCM7 MET MYBL2 MYC NCOR1 NCOR2 NUP214 PARP1 PHB1 PML
POLE POU2F1 PRKAA2 PRKDC PTK2 RAD9A RB1 RBL2 RPA1 SNW1 TF TFDP1 TP53 TRF TRIM28 TSC1 XRCC5
